Organism: Homo sapiens
Source: miEAA, GO Annotations indirect mature

microRNAs (39):
hsa-miR-122-5p, hsa-miR-124-3p, hsa-miR-1285-3p, hsa-miR-140-3p, hsa-miR-1910-5p, hsa-miR-3187-5p, hsa-miR-361-3p, hsa-miR-3667-3p, hsa-miR-3714, hsa-miR-375-3p, hsa-miR-378g, hsa-miR-383-3p, hsa-miR-3910, hsa-miR-4264, hsa-miR-4287, hsa-miR-4314, hsa-miR-4486, hsa-miR-455-3p, hsa-miR-4650-5p, hsa-miR-4685-3p, hsa-miR-4688, hsa-miR-4714-3p, hsa-miR-5003-3p, hsa-miR-506-3p, hsa-miR-5088-3p,
hsa-miR-5189-5p, hsa-miR-593-5p, hsa-miR-6085, hsa-miR-612, hsa-miR-627-3p, hsa-miR-670-3p, hsa-miR-6743-5p, hsa-miR-6778-3p, hsa-miR-6789-5p, hsa-miR-6813-5p, hsa-miR-6835-3p, hsa-miR-6860, hsa-miR-6890-3p, hsa-miR-9-5p

microRNA set: negative regulation of transmembrane receptor protein serine/threonine kinase signaling pathway (GO:0090101)
